Organism: Mus musculus
Source: Enrichr library MGI Mammalian Phenotype 2017
Set type: genes associated with a phenotype

Genes (64):
Abca7 Ache Acot13 Adcyap1 Aebp1 Agpat2 Amer1 Arid5b Braf Bscl2 C3 Cav1 Cbl Cebpa Chd2 Cidec Crebbp Cxcl14 Dnajc15 Dock7 E2f3 Eif4ebp1 Fgf21 Gatm Gdf3
Glra1 Gnas Gpd2 Gpsm1 Gusb Htr2c Htr4 Id2 Igfbp3 Kl Lipa Lmna Mark2 Mark3 Mlxipl Ncoa3 Nipbl Myc Npy2r Opa3 Pck1 Pdyn Phyh Pla2g1b Pparg
Ppargc1b Prkar2b Ptpn1 Rbl1 Rhbdf1 Rps6ka3 Scd1 Sgms1 Sh3pxd2b Sirt1 Tkt Tmeff2 Ucp1 Zdhhc13

Gene list: MP:0001783 decreased white adipose tissue amount
